SIK3 (SIK family kinase 3)
Homo sapiens, KEA3, mentha library

Content: binding partners from mentha

Interacting proteins (22):
- YWHAQ (tyrosine 3-monooxygenase/tryptophan 5-monooxygenase activation protein theta)
- ELAVL1 (ELAV like RNA binding protein 1)
- PPP3CA (protein phosphatase 3 catalytic subunit alpha)
- SMAD2 (SMAD family member 2)
- HDAC5 (histone deacetylase 5)
- TAB2 (TGF-beta activated kinase 1 (MAP3K7) binding protein 2)
- YWHAB (tyrosine 3-monooxygenase/tryptophan 5-monooxygenase activation protein beta)
- PRKACA (protein kinase cAMP-activated catalytic subunit alpha)
- PPP3CC (protein phosphatase 3 catalytic subunit gamma)
- SMAD3 (SMAD family member 3)
- YWHAH (tyrosine 3-monooxygenase/tryptophan 5-monooxygenase activation protein eta)
- SIK1 (salt inducible kinase 1)
- TRIP6 (thyroid hormone receptor interactor 6)
- EGLN3 (egl-9 family hypoxia inducible factor 3)
- CRTC2 (CREB regulated transcription coactivator 2)
- SFN (stratifin)
- TRAF1 (TNF receptor associated factor 1)
- YWHAE (tyrosine 3-monooxygenase/tryptophan 5-monooxygenase activation protein epsilon)
- PRKAA1 (protein kinase AMP-activated catalytic subunit alpha 1)
- MAP3K7 (mitogen-activated protein kinase kinase kinase 7)
- YWHAZ (tyrosine 3-monooxygenase/tryptophan 5-monooxygenase activation protein zeta)
- HIF1AN (hypoxia inducible factor 1 subunit alpha inhibitor)
